autosomal recessive spinocerebellar ataxia 14
Homo sapiens, GenCC gene-disease validity submissions

Identifier: MONDO:0014159

Genes (1):
- SPTBN2 (spectrin beta, non-erythrocytic 2): strong (autosomal recessive, Labcorp Genetics (formerly Invitae)) PMID:23236289 PMID:23838597; supportive (autosomal recessive, Orphanet) PMID:23236289; strong (autosomal recessive, PanelApp Australia) PMID:22781464 PMID:23236289; definitive (autosomal recessive, G2P) PMID:23236289 PMID:23838597; 1 more
